# oligosaccharyl transferase activity

Organism: Drosophila melanogaster
Source: Gene Ontology annotations
Aspect: molecular function
Evidence codes: IEA electronic annotation; NAS non-traceable author statement

Catalysis of the transfer of a oligosaccharyl group to an acceptor molecule, typically another carbohydrate or a lipid.

Genes annotated directly (2):
- Stt3B (Catalytic subunit 3B of the oligosaccharyltransferase complex): enables, IEA
- Stt3A (Catalytic subunit 3A of the oligosaccharyltransferase complex): enables, IEA

Complexes and other annotated entities (2):
- Oligosaccharyltransferase A complex: enables, NAS PMID:25940448
- Oligosaccharyltransferase B complex: enables, NAS PMID:25940448

Identifier: GO:0004576
Synonyms: oligosaccharide transferase activity
Parent terms: is a hexosyltransferase activity
Child terms with annotated genes: dolichyl-diphosphooligosaccharide-protein glycotransferase activity (2)
